# NCI-H510A

Organism: Homo sapiens
Source: Harmonizome dataset COSMIC Cell Line Gene Mutation Profiles
Set type: cell line
Association: gene-cell line associations by mutation of gene in cell line
Measurement: gene mutation by data aggregation

disease: carcinoma; small cell lung cancer (unknown primary) (Cell Line Ontology, CLO_0008092)

Genes (1299):
A4GALT, ABCA12, ABCA5, ABCA9, ABCB1, ABCB4, ABCC3, ABCC9, ABHD17A, ABHD4, ABR, ABRACL, ABTB3, ACACA, ACIN1, ACSF2, ACSL6, ACSM2B, ACSM5, ACTL7B, ACTR5, ACVR2A, ADAM11, ADAM30, ADAMTS16,
ADAMTS3, ADAMTSL3, ADCY10, ADCY2, ADGB, ADGRA1, ADGRB3, ADGRE1, ADGRE2, ADGRF2P, ADGRG4, ADGRL2, ADGRL3, ADGRL4, ADGRV1, ADORA3, ADRA1A, ADRA2C, AEBP2, AEN, AFF3, AFP, AGAP2, AGBL2, AGBL4,
AGMO, AGPAT1, AGRN, AHI1, AHNAK2, AHSG, AIM2, AKAP6, ALDH1L1, ALG1L1P, ALG2, ALOX15, ALPG, AMER1, AMOT, AMPD1, AMPD3, AMY2A, AMY2B, ANKAR, ANKHD1, ANKHD1-EIF4EBP3, ANKK1, ANKMY1, ANKRD12,
ANKRD13B, ANKRD17, ANKRD30A, ANKRD30B, ANKRD30BL, ANKRD55, ANKS1B, ANLN, ANO6, AP5Z1, APC, APCS, APIP, APLF, APOB, APOBR, APP, APPBP2, ARFGEF1, ARHGAP10, ARHGAP17, ARHGAP21, ARHGAP28, ARHGAP30, ARHGAP36,
ARHGAP45, ARHGEF25, ARHGEF26, ARHGEF6, ARID1B, ARL8A, ARMC6, ARPP21, ARRDC1, ARSG, ASAP2, ASAP3, ASTL, ASTN1, ASTN2, ASXL3, ATAD3A, ATAD5, ATF2, ATF6B, ATF7IP, ATG16L2, ATP10D, ATP11B, ATP12A,
ATP1A1, ATP2B1, ATP5F1B, ATPSCKMT, ATR, ATRNL1, ATXN7L1, BAAT, BARD1, BARHL2, BAZ2A, BAZ2B, BBS9, BBX, BCAS3, BCORL1, BIN1, BIRC6, BLTP1, BLTP2, BMAL1, BMP10, BNIP1, BOD1L1, BRINP2,
BRINP3, BSN, C1QL3, C1QTNF2, C5AR2, C9, CA2, CA4, CACNA1B, CACNA1C, CACNA1F, CACNA2D1, CAD, CADM2, CADM3, CADPS, CALB2, CAPN1, CAPN14, CAPN6, CAPN8, CARD6, CASZ1, CATSPER1, CATSPERG,
CAV2, CBR1, CC2D2A, CCDC136, CCDC138, CCDC141, CCDC15, CCDC175, CCDC39, CCDC57, CCL13, CCL15, CCNL2, CCNY, CCR6, CCT5, CD1A, CD22, CD40LG, CDC42BPA, CDCA7, CDH12, CDH18, CDH20, CDH23,
CDH7, CDH8, CDH9, CDHR2, CDK13, CDX2, CELA2B, CENPF, CEP152, CEP164, CEP44, CER1, CERCAM, CES1, CFAP65, CGGBP1, CGREF1, CHAT, CHD9, CHRM3, CHRNA1, CHRNA7, CHST1, CHST5, CILP2,
CIT, CKMT2, CLCA1, CLCN1, CLCN3, CLDN3, CLDN8, CLEC16A, CLEC17A, CLINT1, CLSTN2, CLUH, CLVS2, CMIP, CMKLR2, CMYA5, CNGA4, CNKSR3, CNNM2, CNTLN, CNTN1, CNTN6, CNTNAP5, COG6, COL11A1,
COL12A1, COL19A1, COL22A1, COL3A1, COL4A1, COL4A3, COL5A2, COL9A2, COPB1, CORO2B, COX15, CPD, CPEB2, CPED1, CPNE3, CPS1, CR1, CRISP3, CRX, CRYBA1, CRYBB2, CRYBG1, CSAD, CSF3R, CSMD1,
CSMD2, CSN2, CSNK2A1, CSPG4, CTCFL, CTNNA2, CTNND2, CTRC, CUBN, CUL9, CXCL16, CYB5R5, CYP1B1, CYP39A1, DAB2, DACT2, DBX2, DCAF8L1, DCC, DCDC1, DCLRE1A, DCSTAMP, DDX39B, DDX50, DENND4B,
DISP1, DLG4, DLGAP2, DLGAP3, DLX1, DMP1, DMXL1, DNAH10, DNAH11, DNAH12, DNAH14, DNAH2, DNAH7, DNAH9, DNAI3, DNAJA2, DNAJC9-AS1, DNER, DNM2, DNMT3A, DNTT, DOCK10, DOCK9, DOK7, DPY19L3,
DPYSL4, DPYSL5, DROSHA, DSCAM, DSP, DST, DYNLT5, DYRK4, DYSF, DYTN, ECEL1, EDIL3, EEF2K, EFL1, EHF, EHHADH, EIF2AK4, EIF3F, ELAPOR2, ELFN2, ENPEP, ENPP1, ENTPD5, EPB41L3, EPB41L4A,
EPB41L4B, EPB42, EPHA4, EPHA6, EPHX3, EPPK1, EPYC, ERBB4, ERCC2, ESRP1, EXOC2, EXPH5, EYA4, EYS, F9, FAAH2, FAHD2B, FAIM2, FAM120A, FAM161A, FAM27E5, FAM47C, FAM90A20, FANCI, FARSB,
FAT1, FAT3, FBH1, FBLN2, FBN1, FBN2, FBXL7, FBXO34, FBXW7, FCAR, FCER1A, FCHO1, FCN2, FER1L6, FEZF1, FGD5, FGF12, FHAD1, FLG2, FLNA, FMO1, FOXN2, FOXP1, FOXP2, FRAS1,
FREM3, FRG2B, FRMPD1, FRMPD3, FRMPD4, FSCB, FSHR, G3BP2, GAB3, GABRA2, GABRA4, GABRG1, GABRG3, GALM, GALNT15, GALNT3, GALNT9, GAMT, GBP4, GBP6, GBX2, GFAP, GGT5, GIN1, GJA1,
GJA5, GLCE, GLI2, GLI3, GLMN, GLRB, GLRX3, GLUL, GNA13, GNAO1, GNG2, GNPTAB, GPA33, GPHN, GPLD1, GPM6A, GPNMB, GPR108, GPR155, GPR31, GPR39, GPR45, GPR75, GPRASP2, GPRC6A,
GRIA3, GRID2, GRIK3, GRIN2D, GRIN3A, GRIP1, GRM1, GRM6, GRM8, GRXCR1, GTF3C1, GUCA1C, GULP1, H1-4, H1-5, H2AC7, H2BC8, H3-7, HABP2, HABP4, HAPLN4, HBE1, HCN1, HDLBP, HEATR3,
HELQ, HERC1, HHIPL2, HIVEP3, HLA-C, HMCN1, HNF1A, HNF4G, HNRNPCL1, HOXA1, HOXD12, HOXD13, HPS5, HPSE2, HRG, HS3ST2, HSPA9, HTR1B, HTR3E, HTR6, HYDIN, IDH3B, IFIT1B, IFNA7, IFT54,
IFT57, IGF2, IGFL2, IGFN1, IGSF1, IGSF23, IK, IL12RB2, IL1RN, IL21, IL23R, IL33R, IL36B, IMP4, IMPDH2, ING3, INO80C, INPP4A, INPP4B, INSC, INTS4, IPO11, IRAK4, IREB2, IRGC,
ISL2, ISLR2, ITGA11, ITGA2, ITGA5, ITGAD, ITIH1, ITIH5, ITIH6, IZUMO1, KANK1, KAT6A, KATNIP, KBTBD3, KCNAB1, KCND2, KCNG1, KCNJ2, KCNK10, KCNK7, KCNMA1, KCNQ3, KCTD8, KDM5B, KDM6B,
KEL, KIAA1217, KIAA1549, KIAA1671, KIF13B, KIF19, KIF1B, KIF6, KIR2DL4, KIRREL3, KLHL1, KLHL11, KLHL22, KLHL28, KLHL32, KLK14, KLK7, KLK8, KLRG1, KMT2D, KRT16, KRT17, KRT3, KRT33A, KRT6B,
KRT77, KRT78, KRT81, KRT8P11, KRTAP11-1, KRTAP9-8, KYAT3, L2HGDH, LAIR1, LAMA1, LASP1, LCE1A, LCE1D, LEUTX, LHCGR, LHX8, LILRA1, LILRA4, LILRA5, LILRA6, LILRB1, LIMA1, LINGO2, LMF1, LMTK2,
LMX1A, LNX1, LPA, LPO, LRBA, LRFN5, LRIT2, LRP12, LRP1B, LRP2, LRRC2, LRRC27, LRRC69, LRRC7, LRRCC1, LRRIQ3, LRRK1, LRTM2, LTBP1, LTBP4, LTN1, LYST, MACF1, MAG, MAGEA3,
MAGEC3, MAGEE2, MAN2A1, MAP1A, MAP2, MAP2K2, MAP4K5, MAP7D2, MAP9, MAPK4, MAPKAPK5, MAS1, MAST1, MAST3, MATR3, MBD3L2, MCF2, MCF2L2, MCMDC2, MCTP1, MED25, MEFV, MEGF8, METTL13, METTL17,
MEX3B, MGAT4C, MINAR1, MINDY1, MIP, MKRN3, MLH1, MLIP, MMACHC, MMP13, MMP16, MMP25, MMP26, MMRN1, MON2, MORN1, MOXD1, MPPED2, MRGPRX1, MROH2A, MROH2B, MRPL15, MRPL21, MRTFA, MSH4,
MSH6, MTCL2, MTMR4, MTMR6, MUC12, MUC16, MUC17, MUC19, MUC3A, MUC3B, MUC4, MUC5AC, MUC5B, MUC6, MUCL1, MYBPC2, MYF6, MYH15, MYH2, MYH3, MYH4, MYH6, MYH7, MYH8, MYO16,
MYO18A, MYO18B, MYO3A, MYO7B, MYOCD, MYOF, MYPN, NAMPTP1, NANOS3, NAT10, NAV3, NBEA, NBPF10, NCKAP1, NCKAP5L, NCOA4, NCOR2, NEK10, NEMF, NES, NEU2, NEUROD1, NF1, NFASC, NFATC1,
NFATC2, NIBAN3, NKX2-5, NLRC3, NLRP4, NLRP5, NOL11, NOS1, NOTCH2NLA, NOVA1, NPC1L1, NR2F1, NRSN1, NRXN1, NSF, NSRP1, NTNG1, NTSR2, NUP133, NUP98, NWD1, NXF5, OASL, OBI1, OBP2A,
OC90, ODF4, OLFM1, OLFM3, OR10G2, OR11L1, OR13C8, OR14C36, OR1I1, OR1L4, OR1L8, OR2A12, OR2D2, OR2D3, OR2G2, OR2H2, OR2M2, OR2M4, OR2T12, OR2T3, OR2T8, OR4C13, OR4K15, OR4K5, OR4M2,
OR51B5, OR51D1, OR52A4P, OR52E4, OR52N5, OR56A3, OR5D18, OR5H1, OR5K3, OR5T2, OR6F1, OR6P1, OR8D4, OSBPL6, OSMR, OTOG, OVGP1, OXCT1, OXR1, P2RY10, PABPC3, PAK1, PAK3, PANX1, PAPPA2,
PARD3B, PARP1, PARP3, PARVG, PAX7, PBX1, PCDH10, PCDH11Y, PCDH15, PCDH17, PCDH7, PCDHA2, PCDHAC1, PCDHB15, PCDHGA1, PCDHGB1, PCDHGB4, PCLO, PCNT, PCNX2, PCOLCE, PCSK1, PCSK5, PDCD4, PDE3B,
PDE6C, PDHA2, PDK1, PDPR, PDYN, PDZD2, PEDS1-UBE2V1, PEG3, PEPD, PES1, PGLS, PHC1P1, PHF3, PHLDB2, PHLDB3, PHOSPHO2, PIGK, PIK3C3, PIK3R4, PKD1, PKD1L1, PKD2L1, PKHD1, PKHD1L1, PKP1,
PLB1, PLCH1, PLCH2, PLCL1, PLCL2, PLEKHG3, PLEKHH1, PLEKHS1, PLPPR1, PLS3, PLXNA3, PLXNA4, PML, PNLIP, POF1B, POFUT1, POGZ, POM121L12, POTED, PPEF2, PPIP5K2, PPM1H, PPP1CB, PPP1R12B, PPP1R15B,
PPP1R3C, PRELID2, PRF1, PRIM2, PRKACB, PRKD3, PRKDC, PRL, PRODH2, PROS1, PRPH, PRR23B, PRSS16, PTCH2, PTCHD3, PTGFR, PTK2, PTPRB, PTPRC, PTPRD, PTPRO, PTPRR, PTPRS, PTPRT, PTPRZ1,
PXDNL, QKI, R3HDM2, RAB3IP, RAB8A, RAD50, RALYL, RAP1A, RAPGEF4, RAPGEF6, RASAL2, RASGRF2, RB1, RB1CC1, RBBP6, RBM25, RBMS3, RCC2, RCN2, REG1B, RELN, RGL3, RGS3, RHBDL2, RHPN1,
RICTOR, RIMBP2, RIMS2, RIMS4, RIPK1, RIPK4, RIPOR2, RLF, RLN2, RMDN2, RNASET2, RNF10, RNF2, RNF31, RNF43, RNFT2, RORA, ROS1, RP1, RP1L1, RPE65, RPL18, RPS23, RPTOR, RRN3,
RSPH1, RTBDN, RTL5, RTN2, RTP1, RUNX1T1, RUNX2, RXYLT1, RYR2, RYR3, S1PR1, SAA3P, SACK1B, SALL3, SATB2, SAXO6, SCAF8, SCAND3, SCARA3, SCN10A, SCN11A, SCNN1A, SCNN1G, SCUBE1, SCYL2,
SDHA, SEC24B, SELP, SEMA3A, SEMA3G, SEMA4F, SEMA6A, SENP1, SEPTIN9, SERPINA11, SERPINA12, SERPINA6, SERPINB1, SERPINB7, SERPINE2, SERPING1, SETBP1, SETDB1, SETX, SFRP1, SGCA, SGCB, SGCD, SGO2, SH3GL3,
SH3RF2, SHANK2, SHARPIN, SHC4, SHOX2, SIGLEC1, SIGLEC14, SIGLEC8, SIMC1, SIN3A, SIPA1L2, SKIC2, SKIC3, SLA, SLC12A1, SLC12A5, SLC12A8, SLC14A2, SLC17A6, SLC17A8, SLC22A2, SLC22A25, SLC24A4, SLC25A36, SLC26A7,
SLC29A4, SLC35F2, SLC35F3, SLC36A3, SLC38A1, SLC39A11, SLC41A2, SLC45A3, SLC4A10, SLC4A8, SLC5A6, SLC6A16, SLC7A10, SLC9A2, SLC9A3, SLC9B1, SLCO1B1, SLCO1B3, SLCO5A1, SLFN5, SLITRK6, SLX4, SMAD4, SMAD6, SMARCC2,
SMCHD1, SNAPC4, SNX19, SOAT1, SOHLH1, SORCS1, SORCS3, SOX6, SOX9, SP3, SPAG16, SPAG17, SPAM1, SPATA16, SPATA18, SPATA31B1P, SPATA31D1, SPATA31D4, SPDL1, SPEF2, SPEG, SPINT1, SPN, SPON1, SPTA1,
SPTBN1, SRCAP, SRPK1, SRSF2, SSTR4, ST6GALNAC5, STAB1, STAG1, STK11IP, STOX1, STRN3, STX4, STX5, STX7, STXBP2, SUB1, SULF2, SYCE1, SYCP2L, SYN2, SYN3, SYNDIG1, SYT3, TACC2, TACC3,
TAOK1, TARDBP, TAS2R41, TBC1D19, TBC1D20, TBR1, TBX10, TC2N, TCEA2, TCF3, TCHH, TCTN3, TDP1, TDRD5, TDRD9, TELO2, TENM4, TENT5C, TET1, TEX11, TEX2, TFAP2C, TFEC, TG, TGFBR3,
TGIF2LY, THADA, THAP2, THBS2, THSD1, THY1, TJP1, TKTL2, TLN2, TLR5, TM9SF1, TMEM117, TMEM132B, TMEM132C, TMEM132D, TMEM182, TMEM198, TMEM54, TMPRSS11D, TMPRSS11F, TMTC1, TMTC2, TMTC3, TNFAIP3, TNFRSF10B,
TNFRSF10D, TNFRSF12A, TNFRSF18, TNFSF8, TNNI1, TNNI3K, TNR, TNRC18, TOP3A, TP53, TP63, TPP2, TPSAB1, TPTE2, TRAFD1, TRDN, TRIM25, TRIM55, TRIM56, TRIML2, TRIO, TRPA1, TRPC4AP, TRPM1, TRPV1,
TRPV6, TRRAP, TSHR, TSHZ3, TSPAN33, TSPOAP1, TTI1, TTLL5, TTN, TUBAL3, TUBG1, UACA, UBA6, UBE2V1, UBQLN3, UBR4, UFD1, UGT3A2, UHRF1, ULK4, UMPS, UNC5D, UNC79, UNC93A, USH2A,
USP13, USP37, USP42, USP53, USP6, USP9X, UTRN, UTS2B, VAV1, VBP1, VCPIP1, VEGFC, VIP, VPS13B, VPS13D, VWA5A, VWA5B1, WDR17, WDR24, WDR47, WDR75, WFDC5, WIF1, WWOX, XDH,
XIRP1, XIRP2, XKR4, XPO1, XRN1, XYLT1, YJU2, YLPM1, YTHDC2, ZBTB10, ZBTB12, ZBTB46, ZBTB7A, ZC2HC1C, ZC3H4, ZCCHC12, ZCCHC8, ZDBF2, ZDHHC17, ZEB2, ZFAT, ZFC3H1, ZFHX4, ZFP42, ZFPM2,
ZFR2, ZIC1, ZIC3, ZIM2, ZIM3, ZNF142, ZNF154, ZNF2, ZNF221, ZNF25, ZNF304, ZNF311, ZNF337, ZNF385D, ZNF410, ZNF415, ZNF419, ZNF423, ZNF43, ZNF430, ZNF432, ZNF461, ZNF480, ZNF483, ZNF490,
ZNF514, ZNF534, ZNF536, ZNF547, ZNF563, ZNF587, ZNF596, ZNF615, ZNF621, ZNF624, ZNF625, ZNF678, ZNF680, ZNF729, ZNF763, ZNF770, ZNF777, ZNF823, ZNF831, ZNF839, ZNRF4, ZRANB2, ZSWIM5, ZYG11B
